Organism: Homo sapiens
Source: DSigDB
Evidence: ChEMBL activity

Targets (2):
- CYP2D6 (cytochrome P450 family 2 subfamily D member 6 (gene/pseudogene)): AC50 7943.28 nM; Potency 7943.3 nM
- CYP1A2 (cytochrome P450 family 1 subfamily A member 2): AC50 5011.87 nM

Compound: BENZYDAMINE
